Factor: CDK9 (cyclin dependent kinase 9) (part 5 of 10)
Species: Homo sapiens
Database: GTRD 20.06
Method: at least one ChIP-seq meta-cluster of the factor in the promoter, -1000 to +100 bp from the transcription start site

Bound genes, continued:
UMAD1, PROSER1, FAM88B, PCDHB6, ITGA6, PPM1L, TMEM108, ENSG00000251483, GJB7, MEAF6, ENSG00000223559, DGKG, PLK1, LARP1, ZNF816, AL591222.1, ZMYND15, LINC00620, SEMA3D, LETM1, LINC01963, ENSG00000196826, GRM1, SLC25A13, DBF4,
MEPCE, RNU6-1123P, ENSG00000268149, CDHR5, AC010729.2, ZNF556, AC105020.6, TANGO2, COL4A2-AS2, AC015912.3, MED26, BAG1, ARHGAP29, USO1, BANP, HMGXB3, ENSG00000279162, TRAPPC14, AL139383.1, FUZ, ENSG00000139323, SLC52A1, KRABD1, CELSR1, ENSG00000166272,
LOC124906209, AC126696.1, ZKSCAN4, NUP155, AP000640.1, AC010894.3, DPF3, PLAG1, ENSG00000233918, LMO7, METTL13, SHB, VGLL3, MIR206, KLF5, FKBP1A, ETAA1, CCZ1, GLRX, KRR1, ENSG00000251012, MIR802, NINL, CTDSP1, DNAJB6,
ENSG00000270591, ENSG00000251680, KCND3, OFD1, AP000873.4, TRIM59-IFT80, TMF1, PHLDA2, GPR161, STAP2, LOC101929270, AARSD1, AC004801.6, ATP1A1-AS1, SMIM12, LOC105370941, H3-3A, MCM8-AS1, ISLR2-AS1, AD000671.3, VPS26C, MC3R, ENSG00000279296, PPP1R15A, MIR760,
TTC5, AC012560.1, LCTL, ASCC2, LRRC14B, PLEKHF1, CDK18, ENSG00000256982, AP001432.1, DUSP2, AL391497.1, TBC1D8-AS1, RN7SL653P, PCF11, ZNF213, STAM, WDR72, ENSG00000241318, ENSG00000279421, PCDHB15, SCIRT, CDYL-AS1, C21orf91-OT1, SHD, PCDHGA11,
ADARB2, COL1A1, PCLO, ALG5, ENSG00000224167, ENSG00000170919, ENSG00000272894, RPL5P2, ENSG00000280122, H3P9, TTC14-DT, SNRPF, ENSG00000232022, ZNF443, FAM120C, UBL5P4, RASSF8, CXorf38, H4C13, WAPL-DT, MIR17HG, ENSG00000255966, SNORA80C, AC079790.1, SH2B3,
ZNF514, ZNF516-AS1, MRPS17, ISG15, CHST5, SIX2, C5orf58, AC116366.1, TTL, LINC01962, SLCO4A1, PDF, SLC22A20P, TOMM34, ENSG00000254706, SNRNP70, DPH6, ENSG00000239332, TRBV14, RCAN2-DT, SUPT7L, ECHDC3, ABCA2, UBL4A, NKX1-1,
AC074212.1, RHPN2, ADGRG3, MBL1P, ENSG00000225981, PEX39, PHACTR3, ENSG00000188985, GATC, SPPL2A, AC010997.2, ENSG00000278957, AQP11, AC023051.1, GSG1L, LINC01531, ENSG00000200084, ENSG00000231471, BFSP2, ENSG00000277357, GEMIN2, CRABP2, YIPF5, ENSG00000257355, STK31,
CIMAP3, MIR548P, SMBD1P, GP9, ENSG00000250900, LOC124900193, ENSG00000280416, FBXL3, SAT2, ENSG00000279434, RAB15, RALGPS1, AC025437.4, FAM209A, STEEP1, MRPL48, TCFL5, OXA1L-DT, ENSG00000244061, TPGS2, TMEM60, TMEM87B, PODXL, PKN2, ACTL6B,
ENSG00000260924, MAGEH1, PATL1, LINC02458, MS4A4E, RNVU1-23, PRDM16, COX15, GIN1, INSR, C3orf62, ENSG00000254973, ATP6V0E2, BIN2, ANO1, TPSG1, ZNF764, ENSG00000250417, MTRR, ENSG00000275121, CD27-AS1, MRPL14, AC087289.2, ENSG00000225969, ENSG00000266648,
CASC2, AC007663.3, TMEM132A, FMC1, NIPSNAP2, LSM4, MIR659, ASB16, RIC8B, AC040934.1, LINC02274, AL355306.2, SBK2, GID8, SLC2A11, PLCL1, ENSG00000273961, NUDC, COMMD10, ENSG00000264281, IWS1, ENSG00000279587, MARCHF3, TRPC6, FAM117A,
ENSG00000259581, TRBC2, KRT18P63, ENSG00000280291, GINS3, RNASE3, PPA2, GSE1, MAPKAP1, ENSG00000280890, REST, AC097639.1, COX20, RBM15, RN7SKP190, SPATA24, FMNL2, SLC24A1, ENSG00000249888, SUGT1P4-STRA6LP, ZNF681, MIR609, AC090358.1, DNAH12, ENSG00000273654,
DPYS, ETS2, SPIRE1, FSIP2, MMP16, ENSG00000196301, PDZRN4, AC114956.1, BRD9, ARHGEF11, SLC6A1, ENSG00000231027, ENSG00000249876, NBEA, PPP1R17, PRDX4, PBDC1, RING1, AC039056.2, ACP7, KDM8, SVIP, CROCCP1, AK2, DYTN,
CNTFR, DPAGT1, NQO2-AS1, SMOX, AC087239.1, USP19, ZNF284, AP005262.2, PTPDC1, PAPLN, AC017100.1, ENSG00000215158, AC121757.1, ENSG00000263551, CLASRP, C1orf167, MAP1LC3B, ZNF512B, NME5, ENSG00000231331, MIR3180-5, SLC25A14, RPS7P1, LINC01285, ENSG00000280221,
ENSG00000231920, MCIDAS, PTPRS, IBTK, RALGAPA1, SH3PXD2A, ENSG00000279073, IP6K3, TPM1, AHDC1, SLITRK3, TTPAL, NLRP1, CPLX1, SPINT1, ZBTB33, AC092354.1, AP005131.3, PRR3, LINC00491, DHX33, KRABD2, ZC2HC1A, PPT2-EGFL8, ENSG00000235181,
TMOD1, NCEH1, ENSG00000167807, GPI, ENSG00000259630, DCBLD1, NDUFC1, SUSD3, ZXDC, ENSG00000255992, ZNF800, LIAS, FAM163B, LOC100129434, ANKRD17-DT, RPL26L1-AS1, GS1-24F4.2, NFATC2IP, ENSG00000254791, RXFP4, ENSG00000258569, SEPTIN8, LOC124900192, AC104184.1, DNAJC27-AS1,
WDR59, POT1, THY1, MGAT4B, AC108142.1, AMZ1, LOC730668, RBM26, ENSG00000235151, CPSF3, CNST, DNAJB11, HOXA11-AS, PACRG, DNAJC12, DUSP19, COL23A1, KDM3A, NCOA6, NSG1, IGHD4-23, CUL2, ENSG00000182347, IDI1, ENSG00000248803,
PANX2, PABPC4L, POTEG, CHST6, MIR7845, LRRC56, MIGA2, LINC01307, ENSG00000237351, COXFA4, ENSG00000140650, ENC1, NRN1, SCRN2, ARL14EP, MIR3686, ENSG00000277971, RBM39, ENSG00000176007, FAM169BP, LRRC74B, LIMS2, ENSG00000259555, AP003174.1, KARS1P2,
SCTR-AS1, CCND2, CASP8AP2, AC008763.1, CAB39L, ENSG00000234564, TMCO1, SBDS, ANAPC11, PGM3, DHRS7B, ZMIZ2, LINC01891, AC134043.2, RNF187, ENSG00000248235, ENSG00000122872, RPL37AP3, AL158211.3, ENSG00000250039, SNORD101, ENSG00000270808, SUCLG2-DT, ENSG00000278905, CD8A,
RBL2, NFIB, PBXIP1, LOC105374655, TEF, MSC, SPATA8, LMTK2, ZBTB7B, SDHAP1, GRIP2, ZC3H7B, ENSG00000247317, ENSG00000279886, TMEM67, SPTBN4, AP001363.2, ZNF668, CPSF4L, TMEM72-AS1, PDIA3, ZW10, BLOC1S5, ENSG00000273015, SPIN1,
AC018653.1, TBP, HOATZ, TBCB, DDX42, REL, FGF2, LINC01770, MOAP1, WARS1, RN7SL121P, AC131274.1, AC120024.1, LOC105370103, LINC02202, NQO1, ENSG00000257433, PARP16, PDCD2L, ALG9, ZNF567, LRFN5, ENSG00000259205, TGIF2, RRP7A,
TMEM165, ENSG00000259910, IL13, ENSG00000269646, ATAD2, UGGT2, ECRG4, ENSG00000250523, ENSG00000235816, AC063977.6, WFS1, LTA, ENSG00000275908, ENSG00000263082, CHAD, ENSG00000238221, MIR5091, SNX22, ABCA11P, STRBP, FAM241A, EIF2AK1, MBTD1, CCNG1, AP1G2,
LHFPL6, DYNLT2B, UBE2V1P4, LOC105372253, ENSG00000119812, ENSG00000273179, SH3BP1, NUCLEOLIN, ERP29, ENSG00000266673, RTN4RL1, PORCN, SENCR, MOG, DENND1B, CCDC88A, C5AR1, ENSG00000205361, FADS2, KDM5D, ADCY1, SHISA2, CENPI, CDH16, LOC124904917,
RNF103, NHSL3, H4C11, PPM1A, AC104187.1, BTBD7, LYSET, MCC, FASN, RAB44, PDIA6, AP001107.2, ZFP1, THUMPD2, ENSG00000273084, HSPA12A, APEX2, ENSG00000238132, ENSG00000248101, COASY, ADAMTSL2, GANAB, ENSG00000224850, GPR155, NORAD,
ADPGK, ORMDL2, NTF3, METTL16, NR6A1, GEMIN4, ENSG00000279840, CEP170, CTNNA1-AS1, KRT5, C22orf39, ZNF140, ENSG00000267422, ARL15, NARS1, TRIP12, ITFG2-AS1, NELL2, SOX15, C19orf47, PHAX, GPR139, HOOK3, AC008761.1, CFAP119,
AL163953.1, MYO1E, NTSR1, E4F1, LOC112268173, CCDC169, YES1, PRDM14, GFI1B, RAB20, MIR4285, ERCC8, IL23A, PARP10, ENSG00000229922, MPHOSPH10, MAPK6-DT, ENSG00000280186, MTNR1A, BTC, PIGN, APBA3, AC138028.6, LRFN1, MIR6855,
FANK1, AC025580.3, SSPOP, ENSG00000270024, LOC124904542, AC069209.1, ASB1, BCORL1, MAU2, ZNF177, MAD2L1BP, NAALAD2, AGPS, VPS13A, ENSG00000253669, AOC3, ZNF202, EBAG9P1, AIFM2, TUT1, SRPX, AL590227.1, UBE2C, AC008572.1, CTNND1,
AC091564.6, ENSG00000248295, ENSG00000254728, HARS2, ENSG00000269107, ASPNAT, RN7SKP175, MIF4GD-DT, PCGF6, LINC02307, MTPN, RAD18, ENSG00000270754, ENSG00000250344, ZNF701, ARAP3, ENSG00000281613, FBXL8, ENSG00000265934, H4C9, CASP3, ASTN2, GK2, TRIM69, AC005606.2,
STYXL1, IQCH-AS1, CNIH3, SCAMP1-AS1, UCK2, PPA1, S100A14, TUFT1, PLSCR2, NFKBIE, NR5A2, LOC101927143, SS18L1, SENP8, IL10RA, SYNE4, RAB6A, CEP72, LRIG2, ENSG00000238045, RPRD2, ENSG00000281501, COL6A4P1, TIMP1, NUDT16,
AP001107.5, AC087276.2, SNRNP25, KLHL17, AC132217.1, PHAF1, HELT, FAM156A, AC008652.1, EXOSC8, ZSWIM9, ABLIM3, ZNF606, AC069213.1, IGHJ2, RMP24, ABLIM1, COQ8B, CRLF2, EXO1, SLC47A1, KRT18P34, LOC107984399, SNORD125, LRIT1,
RNVU1-21, MIR1302-8, KIAA2013, CSGALNACT2-DT, DRD2, LNPK, LIN28A, SFPQ, HSP90B1, OPHN1, AL356740.3, FRMD3, CENPB, ENSG00000278883, SLC25A53, ZNF597, MMAB, SRFBP1, HDAC8, AL356055.1, AC010504.1, PXDN, RPGR, CDKN2D, ENSG00000270405,
SYN3, MATN2, P4HA3, ZBED3, AC012531.1, PSAT1, ENSG00000225914, MIR4753, ENSG00000272525, DDX50, AC034206.1, TMEM91, ENSG00000234108, FOSL2, MAP2K2, ENSG00000273291, YWHAQP5, RAD54L, ZDHHC14, GBF1, SERPINB9, DIABLO, ENSG00000283617, TMEM161B-DT, LOC101929538,
ENSG00000233806, AC137936.1, STKLD1, CLDN12, NMB, AC010538.1, ATP5PD, RNASET2, ENSG00000213630, RAP2C-AS1, AC106873.1, PRR5L, MBTPS2, RAB24, DDRGK1, TLCD4, CUL1, RBM44, SEC14L4, BNC2-AS1, MIR15B, FGF6, ENSG00000251366, TMEM208, PRSS8,
BRPF3, ENSG00000220884, ENSG00000279257, ENSG00000201827, OSBPL3, PHB2, TRAFD1, GET4, ENSG00000215154, RHEBL1, UCHL3, PTGER3, HLX-AS1, SNORA4, POLR3K, TMEM145, SRSF5, CAMKMT, PDAP1, ZNF395, CLIC5, CHMP4B, ASB15-AS1, ENSG00000188086, AC068057.1,
ALOX12, INTS6-AS1, DRG2, ATAD1, MISFA, ENSG00000267416, AC005828.4, TRAM1, CHRM3, ITPA, ENSG00000277142, SLC49A4, AC027088.2, SOX18, STARD10, AL031848.1, TBC1D4, MED12L, LARP6, ENSG00000239881, ENSG00000178734, SESN2, KLHDC8B, EIF4E1B, CTNNA3,
ENSG00000259341, AC016396.2, NAA80, LMO3, ZC3H3, NIBAN2, APPBP2, AP1B1, GRAMD1A, AC144836.1, SLC27A4, ENSG00000230612, AP2B1, TBC1D1, EFNA3, USP30, ENSG00000250767, SULT6B1, PSMB6, MVD, RWDD2A, GPN1, FYB1, L3MBTL1, UFD1-AS1,
ALDH1L1-AS1, TPX2, KIAA0825, TOP6BL, HAUS1, DNAJB13, ZEB1, PPP1R12A, TPPP3, RHCE, MIR3147, PHLDA3, SMPD1, CD55, NFS1, TAPT1, GFM1, AMIGO1, KLRK1, NIFKP9, SERPINE1, SMTNL1, HNRNPUL2-BSCL2, ENSG00000234699, AC092634.4,
GRIFIN, ENSG00000219294, AL499627.1, RAD50, POLR1G, ENSG00000279916, AC099343.2, S100PBP, JAM2, ENSG00000229875, RGP1, FGL2, DLX4, GJA4, RRP9, LOC102723690, GNG12, AL591895.1, AC245052.1, ZPBP2, DCLRE1C, ENSG00000230530, NACAD, AC108134.2, EBF2,
TMEM183AP5, RPLP2, SGSH, CISD2, CERS5, CDKL5, ENSG00000234571, AL118522.1, WDR38, NEK4P2, RREB1, ENTPD4, ZSCAN20, MIR193BHG, ENSG00000236957, ENSG00000267980, PLAC9P1, CRMP1, MED16, AL162386.2, CTF2P, APTR, TRIM59, NIPAL4, HERC4,
RBPJ, TOR2A, CDCA2, IFIT2, ENSG00000224094, GATA5, ENSG00000276960, ENSG00000257126, PCDH17, SYT15B, MTFP1, ENSG00000257953, PDXP, ENSG00000279428, SNORD60, EPN1, TSPAN6, MRPL28, ENSG00000256725, ENSG00000181222, DEPTOR, E2F4, IKBKG, ODF2, AC114341.1,
LINC03051, PDXP-DT, TIMM13, HABP4, MIR2113HG, C3, FAM111B, CTDSPL2, ZNF687, KIF7, AC091564.5, LINC02608, DTWD1, ZNF554, CD1E, SNORD62B, SORBS1, ENSG00000258956, MIR4695, STK11IP, GKAP1, AIFM3, ENSG00000237848, MIR5087, POU6F2,
TEC, MACROH2A1, KCNQ2, TRIM63, ASAH2B, PAK3, SMG7-AS1, SHLD1, AC005544.2, ALPK1, ENSG00000252410, ENSG00000278217, HDAC5, ARAP1, ENSG00000256407, TBX3, CDH15, S100A11, AL161785.3, AL360182.2, LINC00945, RPL34P27, ABHD17C, MOSPD3, HACD4,
RTL5, LINC02593, HTR2A-AS1, QTGAL, RNU6-126P, COX7A1, TRPV3, CHML, PCMT1, GPR75-ASB3, DHPS, GTF3C2, ENSG00000271137, YWHAEP7, MTCL3, RMP64, AC010487.3, ELP3, ENSG00000144785, CDCA4, CHADL, HYDIN, ARHGAP42, POLL, MIR181A2HG,
HLA-DOA, TXLNB, AP1S2, AL355312.2, AC138230.1, WDR48, LACC1, WNT1, PLCD1, CCDC177, ST3GAL3-AS1, LINC03100, NGB, PRR11, CCDC17, TBCCD1, PPIL1, CHAF1A, ENSG00000279329, GDPD3, AC005523.1, TMEM53, CANT1, ENSG00000175779, AC012313.7,
SCP2, GALNTL5, CHCHD5, SLC8B1, TEX9, LINC01016, ENSG00000226386, AC048344.4, NBPF1, FRRS1, ENSG00000276087, LINC01805, CTTNBP2NL, APBB2, AC092068.1, AP006333.2, TTC4, TRAJ7, CASP7, ENSG00000181227, RPS4Y1, SSBP4, NTS, WDR13, INO80,
ABCA10, AL121906.1, GALNT7, ENSG00000177337, ITIH4, TTC13, CRELD1, LRRC37A16P, RSPH1, PRMT9, MCM8, MRPS30-DT, TSC1, CBFA2T2, INTS5, MBOAT7, AC090559.2, FOXN2, CCNB1IP1, SP3, ENSG00000267282, AP5Z1, EAF1, CST3, ZNF180,
SHF, ENSG00000214559, RPE, HEXD, DACT3-AS1, ZNF618, MAFTRR, ENSG00000226389, OR9G3P, ZNF727, MIR1237, DSP, KLHDC3, IKZF4, ST13P15, AC026469.1, FAR1, GFY, CRIM1, SPECC1L, ENSG00000250825, EFHD1, BTG3, S100A16, TRGJ1,
URGCP, ATP2C1, GON7, SNORD15B, RNU6-883P, SNAP47, RNF4, GJC1, ENSG00000224128, ENSG00000249996, DMP1-AS1, GOLGA2, LINC03034, ATP9B, GJA1, ATP5MK, FBL, ENSG00000226330, NHEJ1, FSCN3, ZFP90, KPTN, CTDNEP1, COL4A6, BX322557.1,
GNB2, NQO2, ENSG00000226756, MIR100, VSTM4, ENSG00000262633, TUBB, BOC, TRGV8, ITPK1, OSR1, HAND2, ENSG00000259709, ANKDD1B, C6orf52, SLC5A6, RPL37, PIAS3, ENSG00000244283, ENSG00000205534, CHKB, DMRTA1, KIF11, ABHD14A-ACY1, TMEM135,
MIR6782, TRAPPC6B, MBD3L1, MIR616, GZMA, CALN1, ENSG00000269516, TEFM, CENPV, WDR43, TANAR, SCART1, ARHGAP32, ENSG00000248571, CSDE1, C4orf33, FFAR3, RABAC1, LOC124900318, ENSG00000280073, ZNF503-AS1, FOCAD, STAT6, UBE2G1, FCRL1,
AC010163.1, FZD5, MIR4674, TCF7, VWA7, RBFOX2, ENSG00000250519, ENSG00000259712, ENSG00000229017, GNA12, PAQR6, FAM86EP, FAM131B-AS2, CYP51A1, RWDD3, ENSG00000255403, APOC1, ENSG00000253697, HINT2, FGF5, EIF3H, KRT10, LOC105377438, MIR924HG, RAB26,
OGT, ASTE1, ENSG00000254332, AGPAT5, RNF32, ENSG00000214439, FAM168A, BEAN1-AS1, ANKRD33B, MEIOB, NRBP2, BMP8B, CNKSR1, ENSG00000233928, AC090948.2, VWA5A, ZNRF3, IPO9, ZSWIM8, TNFSF9, FCHO2, DOC2A, TSNAX, RNF38, DEFA8P,
MIDEAS, ADAMTSL4, AC073957.1, GRSF1, MIR6750, GPR85, POU5F1, SMARCD1, AC009487.1, TLN2, ENSG00000254427, AC004223.2, RNF167, FBXO10, DNMT3B, LINC00937, EXOSC6, ENSG00000230813, IRF5, AC091153.2, SNORD50B, AC018521.2, EEF1G, ENSG00000233111, MIER1,
TEX29, ENSG00000228703, ELL3, SNORA80B, SCEL, RN7SL652P, TMEM109, NPTXR, ENSG00000280671, GSTA9P, BCDIN3D, POLR3C, GPBAR1, ENSA, XRCC5, PHYHIPL, ANO7, LOC400622, SEMA6C, GALR3, ENSG00000196951, ZNF622, AC092431.1, RNFT1, ENSG00000278380,
TSPEAR, USF1, SLC46A2, EFCAB10, ENSG00000103472, C19orf33, PIMREG, CBLN1, FAM20B, PRO1804, MIB2, C9orf85, SEMA4C, LINC00471, NBEAP4, C10orf95, ENSG00000230310, ENSG00000260404, RAB3A, RNY4P25, CASC3, ENSG00000223768, BEND5, FAM50B, CLK3,
PRDX1, BMAL2, RPS25P10, LINC01956, TSC22D1, SPACA6-AS1, ENSG00000258325, ENSG00000277502, GABARAPL2, RFT1, AL135818.1, PDK2, MYB, SQLE-DT, C9orf163, NID1, ENSG00000233730, UBXN10, ADGRE2, DNAJA4, ERAP1, IFT74-AS1, CPT1A, ZNF268, FKBPL,
SLC10A7, PDCD1LG2, WNT4, ENSG00000249410, RPL36A-HNRNPH2, MIEF2, UROS, ENSG00000214301, ENSG00000214826, ARV1, DYNLT4, DUSP1, WHAMMP4, TREX2, FAM78A, SEMA3F, EEF1E1, AGBL1, SLU7, MAP3K15, GABARAPL1, VAMP3, ENSG00000196605, UBL5, AC211476.2,
PSMG3, POM121, TNRC6A, Z82202.1, ENSG00000238018, TMEM38B, USP27X-DT, KIAA1328, LOC100129215, AL583852.1, FBXL2, ENSG00000263237, AC022509.4, ENSG00000268879, ENSG00000280255, POLR1E, TOX-DT, RGS6, PCDHB10, LINC03018, ATOH1, LGR4, SS18L2, C17orf67, AP000553.2,
NTRK2, SNORD16, AL136301.1, CS, ENSG00000259132, ZSCAN16, AC007688.3, MIR378D2HG, TMEM203, H4C1, ENSG00000250634, AFF4-DT, MAL, CNIH4, BICD1, DVL3, C14orf132, VPS37D, ZNF544, DOK5, CNP, CABLES1, BOD1, STK26, FLNB,
MICA, MOSMO, SSBP1, RALBP1, SYT4, C14orf119, SLC9A6, GIGYF2, SCIMP, ACRBP, LINC00554, RAET1E-AS1, LINC03043, DHH-AS1, CD7, SCN3B, ENSG00000226040, CFAP210, IPO7, G2E3-AS1, ZNF485, ENSG00000254762, SRRM5, CA13, GUSBP2,
GABRA6, ZNF10, KXD1, AP5M1, LIFR, SYNGR3, CALCRL, ENSG00000248821, RECQL4, MT-TI, NPDC1, FARS2-AS2, MEX3C, AC090023.2, NUDCD2, AC005355.1, MIR139, CSNK2A2, CDC26, HCCS-DT, HOXA3, IL21R, ARHGAP26, ENSG00000253133, IL11,
RAB18, CAMSAP3, ZNF594, L3MBTL3, ARIH2, IL9RP4, ENSG00000271370, DCLK2, XDH, MAPK15, CES1, KIF3C, CPSF2, AC008808.2, ZNF14, H2AZ2, UBE2V1P10, SMIM19, PEA15, ENSG00000278621, MIR548T, ENSG00000237264, ENSG00000226580, ZNF93, ZNF133,
LOC105372705, ENSG00000261779, SNORD70B, PAK1, TBC1D3P7, ENOX1, ENSG00000234627, RPS10P1, FAM171B, OR10K1, ENSG00000224358, ENSG00000281126, UNC5A, SAMD14, PPARGC1A, DORIP1, ENSG00000251445, DOCK7, AC021491.1, AMN, FGF14-AS2, LINC02541, AC011484.1, FOXJ1, AL096869.3,
AC103808.3, LINC03057, IFT54, DHX38, SSR1, SYVN1, LOC100132834, AC002480.4, CNOT7, GRM6, CCT6P3, MUC12, ZNF646, SELENBP1, CLUH, ARHGAP6, ENSG00000281571, ENSG00000231154, PSMC5, RN7SKP281, TSPAN10, PIEZO1-AS1, FEZF1, LINC02722, ENSG00000225720,
ENSG00000259687, CLEC10A, PGP, H1-8, LOC101927468, TRIM45, ENSG00000253945, PDPK1, AJ003147.2, TMPRSS3, ENSG00000223920, LOC124900370, TIPE2, HID1, RASSF1, AP001412.1, AC053503.4, STAB2, ZNF254, CSTF1, KRT18P16, LAMTOR2, FAM178B, PRDM11, CA14,
ENSG00000269514, SDF4, SLC4A5, ENSG00000240156, CLP1, MRPL22, SGCA, ZNF682, TRNT1, PRDM6-AS1, OAZ2, GRM7-AS3, U2SURP-AS1, PAIP1, EFR3B, SPATA13-AS1, TRPC3, VSIG10L, ZNF835, SEMA4F, CMARR, AL121892.1, TMED4, IGHV4-39, AL691482.3,
CD8B2, LOC105374796, SNRPA1, ENSG00000235042, TMEM35B, SPATS1, ICMT-DT, TCTN3, GMFB, IGLV3-19, SH3BP5, MT3, BEX1, GOLGA3, LRRC25, PIGB, ENSG00000227227, PHF20, FANCE, RNF10, TSLIG1, ELOVL4, UPP1, PPP1R1B, HECTD3,
MTATP6P15, WHRN, LRGUK, SV2B, ENSG00000221184, TBC1D28, FAM222B, FAM225B, ENSG00000229097, AL358781.1, AC009093.4, ENSG00000279396, PXT1, OR4G3P, AC010745.4, SLC45A1, ZFP14, OR9G1, TMX1, SNORA5C, NCDN, ENSG00000253382, AP003392.4, MED28, PCYT1A,
SUSD6, UPF3B, CREB5, CWC27, DAND5, CELF6, ENSG00000261303, DLGAP3, CNR1, LHX6, CXCR5, HPCAL1, SH2D3A, HOXC6, SPARC, APBB3, GAS2L1P2, CORO7-PAM16, GDAP1, SORD2P, AC090844.2, LYPD5, KIAA0232, ASIC4, AKT2,
NUGGC, GCNT2, ENSG00000232090, LINC01056, MGAT4C, SLC17A7, ENSG00000235738, ZNF251, PLEKHB1, LRP4, HSH2D, LATS1, NDFIP1, AL357078.2, LHX5, AC026740.1, GARIN4, ARC, SLC35B4, SAMD4B, GPR137B, MIR10B, RPTOR, ENSG00000254314, HAPSTR1,
STMN3, LINC01436, OR52N4, ENSG00000255568, CDH18-AS1, SNORD95, SLC29A2, ADAMTS9, C11orf58, ENSG00000228477, RNA5SP243, FOXN1, FRMD3-AS1, LOC105371762, DHDDS, ENSG00000264668, CYSRT1, ENSG00000250770, ENSG00000215720, AC004160.1, CCS, CAMLG, MRNIP-DT, MIR4531, ATP5MC1,
SNORD12B, CHLSN, DNAAF5, AL109811.1, RNA5SP530, ARCN1, LRRC8A, PIBF1, ENSG00000267185, LINC00964, IL31RA, ENSG00000267986, MPZL3, RPL36P7, ENSG00000176700, AC104984.2, PEDS1-UBE2V1, NSD1, LINC01117, CLDN1, SMG6, MATN3, HSPA12A-AS1, AP000350.5, ENSG00000232789,
SNORA72, LRRC37A11P, MISP, ANKRD55-AS1, ENSG00000241721, SNX6, COQ8A, SAFB, AHSA2P, AC116036.2, HOXC10, C3orf80, ENSG00000267436, TMEM8B, SLC26A10P, KLHDC7B, UBL7, TOM1L1, TM9SF1, CDK10, AC073912.2, CAPN10, ASNSP3, AC008737.1, DNMT3L,
RDH11, MIDEAS-AS1, LINC00665, ZNF2, LY6H, AC064807.3, HELQ, SSTR5-AS1, LOC124900824, AC245041.2, CNTN3, E2F2, ENSG00000224172, UBE2L5, AC009686.1, GPATCH2L, ATXN3, SASH1, ZNF25, OBI1, ENSG00000275942, MAGEB2, KCNB1, WBP2, ALG1L2,
TGFBR3L, IFT70B, ZNF34, SLC30A6, SUMO2P12, UQCC3, ZNF542P, ENSG00000279114, SPART-AS1, CYB5A, CCNB3, AL158071.5, BNC1, ENSG00000259347, GLRX2, PELP1-DT, LOC101927344, AL359182.1, MIR6068, CATSPER1, DCAF8-DT, POLR2E, TMEM184A, ENSG00000273998, CRY2,
ENSG00000258107, LINC02963, STAC3, LY75-CD302, MYOM3, TMEM52, ADAMTS7P3, MIR5684, AKAP3, NPHS2, ENSG00000227799, ZNF697, PPP1R14B-AS1, AC132872.2, IGLV3-22, PRMT3, ZNF66, GRIP1, AC027243.2, CPEB3, ENSG00000246100, RAD51C, RPSAP20, LOC124900291, SRRT,
BNIPL, ENSG00000233259, TTC12-DT, CD46P1, AC010973.2, GJA3, RN7SL369P, PIP4P1, COA3, ENSG00000274798, SMARCA5, COL11A2, TACR1, KPNA1, PATZ1, ENSG00000273812, FMR1, GRIN3B, SOD1P1, SF3B3, THAP5, GMPS, DNAJC18, TTC24, COX10-DT,
RHOBTB2-AS1, LOC100996792, DUS3L, ALOX5AP, RASSF6, ENSG00000225402, MZB1, ERG, THOC5, AP000255.1, SFSWAP, ENSG00000267383, LOC124904522, TSPAN17, CKAP2-DT, MITF, RNF39, TAF1A, WDR64, PPP3CA, PPP1R3D, SCARA3, AC110285.6, AC034102.6, OARD1,
ENSG00000280683, AC145207.7, PFDN2, AL592078.1, ENSG00000240790, ENSG00000279300, MIR301A, NDUFS3, GPANK1, TMEM232, PCBP4, NOC3L, MAVS, LOXL1-AS1, TNFRSF21, MIR6859-1, RSL24D1, TRMT112, INPP5B, ROR1-AS1, SDHAF3, AC103591.3, INTS6P1, ARHGAP20, CNBP,
APOBEC3D, KRT19P3, MRPL2, TMCC2, ZNF593, TSPO, ENSG00000274827, TBX2, ENSG00000253520, SSH2, ENSG00000275406, ENSG00000272438, ENSG00000229626, JTB-DT, RNF227, GMDS, LOC117779438, EPC1-AS1, TGFBR3, MALAT1, MBOAT1, SERPINA5, TOGARAM1, ENSG00000274934, RASGRP2,
POU2F2, SOCS3, MRPL16, COMT, CTAGE11P, ETV2, DHX40, THAP12, NOL10, PARP4, DHX29, MKRN3, CENPP, MPHOSPH6, ENSG00000271784, TSGA10, CARD8, NR2C2, COPA, CYP11A1, C11orf21, ENSG00000279227, PIP4K2A, RASSF5, ENSG00000234534,
HIF1AN, AC004263.1, ID3, MIR618, BMF, LINC01756, AC010997.3, EZH2, WBP1, PHC2, LL0XNC01-250H12.3, LOC124904972, PENK, AC008764.7, TOR1B, RESF1, ENSG00000228065, TMEM115, AL031717.1, FOXP4, CDIPT, KIF5A, GATAD2B, C10orf95-AS1, IFI35,
PDCD11, SNTB1, HTR5A, ZFTA, EXOSC8P1, MLNR, RORC, RBM17, NUP85, EML2, ENSG00000226510, FKBP15, ENSG00000213790, ENSG00000269458, AL139120.1, CBLN2, MRPS35, SLC25A39P2, METTL24, RPRD1A, UFL1, LOH12CR2, SNRPG, PPIL3, AC008764.6,
STYXL2, ENSG00000225407, CNIH2, PLS3, MRPS28, NKRF, OAF, AC011500.3, TMEM44, AL158196.1, LBR, KSR2, VXN, SURF4, LOC101929577, ENSG00000260152, CTSG, AC115618.1, STAT5A, AIPL1, HOTAIRM1, ENSG00000264300, TEAD4, RHOV, DNAL1,
LDAF1, AC008667.1, ENSG00000238287, DNAJC9, ENSG00000231529, ENSG00000244381, ENSG00000231840, CLCN5, GARIN1B, ENSG00000253213, CDPF1, QTRT1, SLC44A1, FRMPD4, LOC101926956, PRMT2, FOXO3B, CRYM, EHF, HERC6, TMSB15A, AC005746.2, WNK1, SLC12A8, ENSG00000283196,
VENTX, TAF5L, ZBTB21, ERO1B, DNAH7, ENSG00000263627, AC008525.2, BCKDHA, EPHA4, BIRC3, ENSG00000279140, PCP2, SPRY4, KTI12, ENSG00000267322, RNU7-111P, TASOR, UNC119, NFE2L3, NAP1L3, DAPK2, NT5E, ANKS1A, RPLP0, H3Y1,
SMG9, ITGB2, HOXB5, NKAP, CACFD1, VPS13A-AS1, YTHDC1, HIVEP3, LINC02611, SNHG31, RASSF3-AS1, ZNF655, ENSG00000259585, AC133065.1, ASAP2, DGKE, ABCA4, ENGASE, CNKSR3, AC020928.2, ESYT1, AL354760.1, MIR3159, ENSG00000248050, RNASEK-C17orf49,
ENSG00000279431, RN7SL832P, PPP1R37, NKIRAS1, CNOT10, PEX6, RPL39L, FBXL17, ENSG00000246889, CD3D, AL137071.1, MDP1, ENSG00000232947, NTHL1, SFMBT1, INA, ENSG00000248621, ENSG00000267618, SLC2A5, RSRC1, ZNF503-AS2, ENSG00000251161, PHF20L1, ABLIM2, AC078828.1,
DGCR6L, ENSG00000229457, ARAP1-AS2, GLUL, DNPEP-AS1, TFAP2E, AP001107.3, PIGS, RNU6-122P, PARVB, ENSG00000265342, FLG-AS1, ENSG00000225975, MRM3, IP6K2, ENSG00000237193, ENSG00000260173, AL139287.1, LRRC47, CCDC66, NEDD4, TBCD, EIF4E2, FOXA3, MFSD12,
HTR1B, UBAC2-AS1, PRRC2B, TMEM229B, ENSG00000236269, DRC8, CSF2RB, RELL1, TMEM230, DNAI4, LINC01902, ENSG00000172799, PIH1D2, SOWAHB, MAP2K6, SCIN, AC015813.4, RNA5SP155, IGFL3, EPS15, SCOC, DERA, AC068189.1, PC, LINC00189,
AC006238.1, IMPA1, ENSG00000224786, RBM15B, AC132872.1, MMD, SLC33A2, ENSG00000256566, ENSG00000258077, SOX17, NSMF, RAI1-AS1, ENSG00000253981, DMXL1, NDUFV2-AS1, PARD6B, MEX3B, GALR1, FADD, MIR124-1HG, MAP1S, SRSF6, ENSG00000226803, CCDC62, RN7SL559P,
RN7SL473P, NAA60, ZCCHC18, PTMAP5, LINC01623, ENSG00000224001, HECTD1, ENSG00000259348, RAB12, LYPD6B, LOC102723971, TAPBPL, FFAR4, FAM133GP, ELP5, AC091564.2, ZNF3, GPM6B, GSDME, SOWAHD, KRT17, LINC01602, TBX1, GLMP, ENSG00000280422,
AC090360.1, MTURN, TOR1AIP2, LOC107984010, DNAJC24, SMPDL3A, ANP32B, TPT1, ROCK2, ENSG00000267530, KLHL29, AC005920.3, ADAM2, SLC35D2, SOHLH2, ENSG00000270897, RNF144B, ENSG00000272562, ZNF490, HSPA4L, LINC01266, KCTD6, RIOK2, MIR6777, RNVU1-26,
NOAZFP, ENSG00000248334, ATXN7L1, ATP8B1, EPS8, SPATA2L, ENSG00000253865, ENSG00000182257, TMEM97, LINC01639, GPR75, ENSG00000259753, ITPKC, KCNT1, SEMA3B, LASP1, ENSG00000259301, AGBL4, MTRFR, PRKAG2, CA3, FAABTP, SLC17A6, EREG, ETNPPL,
C17orf107, CHD1, AC007036.3, PCDHGB3, RPS19BP1, BECN2, SLC41A2, MIR4512, KHDRBS2, ENSG00000267653, ENSG00000248949, RTKN, ENSG00000239944, FAM234A, DAAM2, ENSG00000187534, RYK, ZNF721, FLVCR1-DT, RPS20P20, SLC39A6, NUBP2, CHD4, ALMS1, LOC780529,
ZNF471, BMI1, MIR4664, AP002478.2, ENSG00000245970, ENSG00000266885, AMACR, ZNF614, SLC2A3, TMEM175, RTRAF, IRS4, AL691459.1, NOXA1, CCZ1P1, ATP6V1C1, ENSG00000216523, MTCYBP18, AC012065.4, RNF183, PRR29, ENSG00000106540, EMC1-AS1, ENSG00000232504, ENSG00000213770,
SLC38A1, SEPTIN7P11, MVB12A, LINC00454, LOC613206, LIPG, DCAF13P1, DUSP3, MIR623, SELENOP, ZNF426-DT, ZFC3H1, PWP2, DHRS7, MYT1L, KLHL31, KLK10, ATP5PB, AC093512.1, TMEM14C, PANK1, AKAP2, ANGEL1, MEIOC, ARPC1A,
FZD7, IL4R, KCNN2, CRYZL1, LCORL, NGF, USP39, AMPD3, AMZ2, RN7SL110P, ZBTB9, PPAN-P2RY11, CARMIL3, AL162231.2, ENSG00000272967, ENSG00000247570, CKAP4, NR0B1, CSF2RBP1, NDUFAF8, RPS5, IFIT5, ENSG00000265257, ENSG00000275585, SCYL1,
PSME3, ENSG00000249333, TFPI2, SSBP2, PEG10, TMEM128, PPP1R2, SEZ6, RPL27, NIPSNAP3A, CEL, FABP5, FJX1, NDUFA9, ANKRD16, DUX4L26, RRS1-DT, ENSG00000234261, MGAT1, ENSG00000224616, AC096992.2, TPSP1, TRIM5, IGKC, ENSG00000253528,
GSPT2, LTN1, SNX32, MAPKAPK5-AS1, KDELR3, ZNF853, ZBED5, MYO3B-AS1, AGK-DT, RNU6-1309P, NCBP2L, MCRS1, MAP4, POMGNT1, ENSG00000263307, NOVA1-DT, GRAP2, CD164, CTSB, MIR4422HG, NXT2, MIR575, ENSG00000269588, FKBP11, ZNF775,
SCARB1, TXNL4B, RPL29, NUTF2, P2RY14, AATF, ERP27, MARCOL, MIR3183, AC078883.2, ENSG00000241022, AP003555.1, EDRF1-DT, ZNF8-ERVK3-1, ENSG00000262920, TMEM183A, ENSG00000260123, LINC00689, ENSG00000283352, RN7SL382P, EMP2, AC138932.5, ZNF530, MCM3AP-AS1, TMEM147-AS1,
PDXDC2P, AC074050.2, FUOM, NICOL1, MOB1B, AKAP10, GYG1, ENSG00000234353, LINC01978, SELENON, ENSG00000276431, GSS, BRINP3-DT, HNRNPUL2, UNC5D, OR10T2, ITCH, HTT, GIMAP7, GNB1, RN7SKP64, MIR1227, PLEKHA4, CBFA2T3, ENSG00000267751,
CKMT2-AS1, LIMS1, CD59, AP3S1, AL356441.1, VILL, KCNN3, MED17, SNORA64, CFAP97P1, KYAT1, AC084398.2, MIR4437, AL008635.1, ETV1, LOC124906144, RRAGC, PTS, UIMC1, MAEL, NFIB-AS1, ADGRB3, C17orf114, TRIOBP, S100A1,
SNORA7A, ZNF667, SLC16A9, LINC00881, ENSG00000279369, AC004706.1, ENSG00000269680, ENSG00000283440, SLC25A38, ENSG00000164616, MYBPC2, RC3H1, KF456478.1, MRPS15, SLC6A4, ENSG00000258633, ZSCAN23, AC024267.6, OR4K15, ENSG00000183514, ZNF738, MAOB, DIRC3, RN7SL284P, HEXA-AS1
